positive regulation of SREBP signaling pathway
Sus scrofa, Gene Ontology annotations

Any process that activates or increases the frequency, rate or extent of the SREBP signaling pathway.

Identifier: GO:2000640
Synonyms: positive regulation of SREBP-mediated signaling pathway; positive regulation of SREBP-mediated signalling pathway
Parent terms: is a positive regulation of intracellular signal transduction; is a regulation of SREBP signaling pathway
Regulates: positively regulates SREBP signaling pathway
Aspect: biological process
Evidence codes: IEA electronic annotation

Genes annotated directly (3):
- PAQR3 (progestin and adipoQ receptor family member 3): involved in, IEA
- SPRING1 (SREBF pathway regulator in golgi 1): involved in, IEA
- ZBTB7B (zinc finger and BTB domain containing 7B): involved in, IEA
